GO term: protein O-linked glycosylation via xylose
Species: Rattus norvegicus
Database: Gene Ontology annotations
Description: A glycoprotein biosynthetic process starting with the covalent linkage of a xylose via a beta-glycosidic bond to the oxygen atom of a serine or a threonine side chain in a protein, which can be further elongated with the sequential addition of sugar units resulting in the formation of a protein O-linked glycan.
Identifier: GO:0180064
Parent terms: is a protein O-linked glycosylation
Child terms with annotated genes: heparan sulfate proteoglycan biosynthetic process (28); heparin proteoglycan biosynthetic process (10); chondroitin sulfate proteoglycan biosynthetic process (23); dermatan sulfate proteoglycan biosynthetic process (7)
Aspect: biological process
Evidence codes: IEA electronic annotation; ISO sequence orthology; ISS sequence or structural similarity

Genes annotated directly (3):
- Poglut1 (protein O-glucosyltransferase 1): involved in, ISS; ISO
- Poglut2 (protein O-glucosyltransferase 2): involved in, ISO
- Poglut3 (protein O-glucosyltransferase 3): involved in, IEA; ISO

Further genes annotated to more specific terms (51):
- Angpt1 (angiopoietin 1)
- B3galt6 (Beta-1,3-galactosyltransferase 6)
- B3gat1 (beta-1,3-glucuronyltransferase 1)
- B3gat2 (beta-1,3-glucuronyltransferase 2)
- B3gat3 (beta-1,3-glucuronyltransferase 3)
- Chpf (chondroitin polymerizing factor)
- Chpf2 (chondroitin polymerizing factor 2)
- Chst11 (carbohydrate sulfotransferase 11)
- Chst12 (carbohydrate sulfotransferase 12)
- Chst13 (carbohydrate sulfotransferase 13)
- Chst14 (carbohydrate sulfotransferase 14)
- Chst3 (carbohydrate sulfotransferase 3)
- Chst7 (carbohydrate sulfotransferase 7)
- Chsy1 (chondroitin sulfate synthase 1)
- Chsy3 (chondroitin sulfate synthase 3)
- Csgalnact1 (chondroitin sulfate N-acetylgalactosaminyltransferase 1)
- Csgalnact2 (chondroitin sulfate N-acetylgalactosaminyltransferase 2)
- Dse (dermatan sulfate epimerase)
- Ext1 (exostosin glycosyltransferase 1)
- Ext2 (exostosin glycosyltransferase 2)
- Extl1 (exostosin-like glycosyltransferase 1)
- Extl3 (exostosin-like glycosyltransferase 3)
- Galnt3 (polypeptide N-acetylgalactosaminyltransferase 3)
- Glce (glucuronic acid epimerase)
- Hs2st1 (heparan sulfate 2-O-sulfotransferase 1)
- Hs3st1 (heparan sulfate-glucosamine 3-sulfotransferase 1)
- Hs3st2 (heparan sulfate-glucosamine 3-sulfotransferase 2)
- Hs3st3a1 (heparan sulfate-glucosamine 3-sulfotransferase 3A1)
- Hs3st3b1 (heparan sulfate-glucosamine 3-sulfotransferase 3B1)
- Hs3st4 (heparan sulfate-glucosamine 3-sulfotransferase 4)
- Hs3st5 (heparan sulfate-glucosamine 3-sulfotransferase 5)
- Hs3st6 (heparan sulfate-glucosamine 3-sulfotransferase 6)
- Hs6st1 (heparan sulfate 6-O-sulfotransferase 1)
- Hs6st2 (heparan sulfate 6-O-sulfotransferase 2)
- Hs6st3 (heparan sulfate 6-O-sulfotransferase 3)
- Igf1 (insulin-like growth factor 1)
- Lipc (lipase C, hepatic type)
- Ndst1 (N-deacetylase and N-sulfotransferase 1)
- Ndst2 (N-deacetylase and N-sulfotransferase 2)
- Ndst3 (N-deacetylase and N-sulfotransferase 3)
- Ndst4 (N-deacetylase and N-sulfotransferase 4)
- Pxylp1 (2-phosphoxylose phosphatase 1)
- Slc10a7 (solute carrier family 10, member 7)
- Slc35b2 (solute carrier family 35 member B2)
- Slc35d1 (solute carrier family 35 member D1)
- Slc35d2 (solute carrier family 35 member D2)
- Ugdh (UDP-glucose 6-dehydrogenase)
- Ust (uronyl-2-sulfotransferase)
- Vangl2 (VANGL planar cell polarity protein 2)
- Xylt1 (xylosyltransferase 1)
- Xylt2 (xylosyltransferase 2)
